# Tietze's syndrome

Organism: Mus musculus
Source: Alliance of Genome Resources disease annotations
Evidence codes: IEA electronic annotation

A cartilage disease that is characterized by localized tenderness and non-suppurative swelling, typically associated with the 2nd or 3rd costal cartilages unilaterally caused by inflammation of one or more of the costal cartilages and that has symptom anterior chest pain.

Associated genes (1):
- Mitf (melanogenesis associated transcription factor): implicated via orthology, IEA based on MITF (Hsa)

Identifier: DOID:14021
Synonyms: costal chondritis; costalchondritis; costochondral junction syndrome; costochondritis; slipping rib syndrome; Tietze's disease
Parent terms: is a cartilage disease; is a syndrome
